# plague

Organism: Mus musculus
Source: Alliance of Genome Resources disease annotations
Evidence codes: IEA electronic annotation

A primary bacterial infectious disease that results in infection, located in lymph node, located in vasculature or located in lungs, has material basis in Yersinia pestis, which is transmitted by oriental rat flea (Xenopsylla cheopis) infected by feeding on rodents and other mammals, transmitted by air, transmitted by direct contact or transmitted by ingestion of contaminated undercooked food.

Associated genes (2):
- Ccr5 (C-C motif chemokine receptor 5): implicated via orthology, IEA based on Ccr5 (Rno)
- Il17a (interleukin 17A): marker via orthology, IEA based on Il17a (Rno)

Identifier: DOID:3482
Synonyms: Black Plague; black plagues; Meningeal Plague; Meningeal Plagues; Pulmonic Plague; pulmonic plagues
Parent terms: is a primary bacterial infectious disease; is a Yersinia Infections
